MTPAP
Homo sapiens, miEAA, NPInter mature

microRNAs (46):
hsa-miR-519c-3p, hsa-miR-519b-3p, hsa-miR-141-3p, hsa-miR-503-3p, hsa-miR-138-2-3p, hsa-miR-214-5p, hsa-miR-1249-3p, hsa-miR-1197, hsa-miR-548t-5p, hsa-miR-1287-5p, hsa-miR-339-5p, hsa-miR-330-3p, hsa-miR-519a-3p, hsa-miR-489-3p, hsa-miR-346, hsa-miR-370-3p, hsa-miR-200a-3p, hsa-miR-29b-1-5p, hsa-miR-342-3p, hsa-miR-329-3p, hsa-miR-532-3p, hsa-miR-16-1-3p, hsa-miR-135b-5p, hsa-miR-362-5p, hsa-miR-320d,
hsa-miR-15b-5p, hsa-miR-320b, hsa-miR-320a-3p, hsa-miR-195-3p, hsa-miR-376c-3p, hsa-miR-320c, hsa-miR-579-3p, hsa-miR-424-5p, hsa-miR-664a-3p, hsa-miR-96-5p, hsa-miR-6893-3p, hsa-miR-497-3p, hsa-miR-6866-3p, hsa-miR-4328, hsa-miR-211-3p, hsa-miR-486-3p, hsa-miR-607, hsa-miR-302d-3p, hsa-miR-29a-3p, hsa-miR-188-3p, hsa-miR-383-5p
